# ZNF585B (zinc finger protein 585B)

Organism: Homo sapiens
Source: ChEA3 tissue library, lymphatic
Content: genes co-expressed with the factor in samples of this tissue

Co-expressed genes (300):
TRIM38, ZNF585A, PHC3, BPTF, POU2F1, TNRC6B, USF3, FAM117B, ASH1L, ZNF493, PCDHA4, ZNF506, MYCBP2, KDM4C, JMJD1C, TUT4, VPS13B, GSG1, ITSN2, ZNF430, CTD-2245F17.3, RESF1, SCAF11, PRRC2C, CHD2,
NCOA3, LPAR5, ZNF793, USP34, SMG1, LNPEP, ZC3H11D, SETD2, NSD1, ZNF737, MARF1, AGO3, BRD10, MBD5, ANKRD12, RFX7, LINC02898, DDX6, HELB, ZNF233, PCF11, HTN3, ZFP14, SPG11, ICE1,
VPS13C, KDM5A, KMT2A, KMT2C, ANKRD44, TLR7, TMEM154, ALMS1, ORC4, WNT2B, TCEANC2, ZSCAN12, MTPAP, ZNF439, RSF1, GVINP1, ZNF141, CENPC, ELK4, RP11-274B21.1, ZFC3H1, ZNF8, ZNF708, BLOC1S6, PHF3,
SETDB2, SYNRG, CYSLTR1, KANSL1, ATM, EP300, ZNF626, RP11-102M11.1, ZNF527, FAM47E, MED13, BTLA, ATF7IP, ZNF440, HIVEP1, AFTPH, ZBTB24, ZNF606, ZNF407, TRANK1, CREBBP, NSD3, MGA, RHD, ZNF321P,
ZNF253, ARID1B, CCDC141, C4orf36, EBLN2, RBM33, AL023806.1, ZNF37BP, SETX, RC3H1, MPV17L, ZBTB25, CNTRL, KMT2E, PARP14, CHD9, RNF169, ZNF791, NIN, CNOT4, MIPOL1, ZNF675, XRN1, FRYL, FLACC1,
ATP9B, TMEM182, FRK, MAP3K1, CEP350, ZNF844, ZNF652, AC002400.1, BOD1L1, FAM13B, PCDHA10, BICRAL, MARCHF1, ZNF621, GS1-124K5.2, NIPBL, C12orf42, RP11-307A17.2, ZNF827, C12orf76, ATXN3, WDPCP, CTC-281F24.3, ITPR1, ZNF814,
ADAMTSL3, ZNF134, PDE6A, SFT2D2, MAML2, PPM1K, CNOT1, DOCK8, SLX4IP, SP100, DMXL1, TLR6, MIDEAS, ARID1A, KAT6A, SAMD12, RP11-568G11.4, GSTO2, TMEM212, RPS19P6, RNFT2, CYB5R5, NPAT, ZNF41, PTPN2P1,
ACOT11, AMPD3, RPAP2, CEP97, CDK13, DNAJC16, SHISAL2A, SHISA9, DOCK11, CARF, CSPP1, CASP2, SON, EIF4EP1, ZCCHC2, ZBTB37, PWWP2A, KIAA1328, BRWD3, TCTN1, ACBD7, PHACTR1, ZSCAN30, EMSY, ANKRD17,
OMA1, NOL8, RP5-1000K24.2, TRDMT1, PLEKHG7, ADAM28, L2HGDH, ZNF33A, ADNP, PARP15, GRK3, SHOC2, CEP135, EPC2, SLC60A2, DENND4A, OLA1P3, PPP5D1P, ATP2B1, WAPL, HLA-DQA1, SETD5, RP11-201O14.1, GPALPP1, ST6GAL1,
CEP295, LARP4B, GMEB1, RPRD2, MYO9A, RIPOR2, SHPRH, SH2D3A, TMEM131, ZNF670-ZNF695, ZNF175, AC008565.1, AFF3, ZNF66, ZNF445, ZKSCAN3, EFCAB3, RP5-1198O20.5, TNRC6A, MED28, UGT8, ZNF546, ARL10, SP110, PIAS1,
DIDO1, FAM241A, NUP153, UBXN7, MDM4, SFMBT1, REL, CCDC30, ZNF350, XKR9, VCPIP1, RELCH, PIKFYVE, ZNF568, RAB30, MYLK3, SIPA1L3, ZNF285, LDHAL6CP, ZNF790, NEK5, SMCHD1, ICE2, RICTOR, PRDM2,
PARP11, STX7, ZNF107, CCNL2P1, PPIP5K2, FAM221A, ZNF674, EPM2AIP1, CHD6, ZNF492, SP1, TRMT10B, ZNF7, FCHSD2, SERTAD2, ZNF641, ZNF26, RREB1, ZDHHC2, NBR2, SCAF8, NSUN4, TTC34, PARD6B, ZFP3
